short-rib thoracic dysplasia 8 with or without polydactyly
Caenorhabditis elegans, Alliance of Genome Resources disease annotations

An asphyxiating thoracic dystrophy that has material basis in compound heterozygous mutation in the WDR60 gene on chromosome 7q36.

Identifier: DOID:0110094
Synonyms: short rib polydactyly syndrome 6; SHORT RIB-POLYDACTYLY SYNDROME, TYPE VI; SRPS6; SRTD8
Parent terms: is a asphyxiating thoracic dystrophy; is a autosomal recessive disease
Evidence codes: IEA electronic annotation; IMP mutant phenotype

Associated genes (1):
- wdr-60 (WD Repeat protein): implicated, IMP (dan1) PMID:34739033 | implicated via orthology, IEA based on DYNC2I1 (Hsa)
